# XXX progeny

Organism: Caenorhabditis elegans
Source: WormBase phenotype annotations

Animals segregate progeny with 3 X chromosomes.

Genes whose perturbation gives this phenotype (10):
- dpy-21 (Lysine-specific demethylase 9): (allele) WBPaper00001011
- him-1 (Structural maintenance of chromosomes protein 1): (allele) WBPaper00000179
- him-2: (allele) WBPaper00000179
- him-3 (HORMA domain-containing protein): (allele) WBPaper00000179
- him-5 (High Incidence of Males (increased X chromosome loss)): (allele) WBPaper00000179
- him-6 (RecQ-like DNA helicase blm-1): (allele) WBPaper00000179
- him-7: (allele) WBPaper00000179
- him-8 (C2H2-type domain-containing protein): (allele) WBPaper00000179
- unc-86 (Transcription factor unc-86): (allele) WBPaper00000179
- xpf-1 (DNA repair endonuclease XPF): (allele) WBPaper00000179

Identifier: WBPhenotype:0001583
Parent terms: is a X chromosome nondisjunction
